retinol binding (GO:0019841)
Homo sapiens, miEAA, GO Annotations indirect mature

microRNAs (17):
- hsa-miR-1265
- hsa-miR-1286
- hsa-miR-143-5p
- hsa-miR-335-5p
- hsa-miR-3665
- hsa-miR-376c-3p
- hsa-miR-3944-5p
- hsa-miR-4464
- hsa-miR-4666a-5p
- hsa-miR-4722-5p
- hsa-miR-4748
- hsa-miR-4764-5p
- hsa-miR-5087
- hsa-miR-657
- hsa-miR-6841-5p
- hsa-miR-8068
- hsa-miR-873-5p
